Organism: Mus musculus
Source: miEAA, miRPathDB GO Biological process mature

microRNAs (5):
- mmu-miR-471-3p
- mmu-miR-1b-3p
- mmu-miR-3097-5p
- mmu-miR-1983
- mmu-miR-412-3p

microRNA set: sodium ion transport
